Organism: Homo sapiens
Source: miEAA, HMDD precursor

microRNAs (22):
hsa-let-7i hsa-mir-132 hsa-mir-221 hsa-mir-140 hsa-mir-363 hsa-mir-98 hsa-mir-188 hsa-mir-451a hsa-mir-146a hsa-mir-6721 hsa-mir-21 hsa-mir-100 hsa-mir-15a hsa-mir-216a hsa-mir-4443 hsa-mir-143 hsa-mir-155 hsa-mir-150 hsa-mir-1295a hsa-mir-99b hsa-mir-223 hsa-mir-664a

microRNA set: Infection [unspecific]
